Organism: Rattus norvegicus
Source: miRDB v6.0
Method: targets predicted by MirTarget, scored from 50 to 100; a score above 80 is most likely real

Predicted targets, score 80 to 90 (24):
Adgrg2 Ap1s2 Bach2 C8h11orf87 Calhm5 Col9a1 Jmjd1c Jrkl Katnbl1 Lgalsl Mbnl2 Mcm3 Nmrk1 Nrn1 Nxpe4 Prl7b1 Rin2 Rnase4 Rwdd4 Slitrk1 Tmem138 Tspan4 Txlnb Zfp354a

Predicted targets, score 90 to 100 (12):
- Crispld1 (cysteine-rich secretory protein LCCL domain containing 1)
- Fzd8 (frizzled class receptor 8)
- Nhlh2 (nescient helix loop helix 2)
- Np4 (defensin NP-4 precursor)
- Prr16 (proline rich 16)
- Ratnp-3b (defensin rat NP-3 precursor)
- Rbm47 (RNA binding motif protein 47)
- Rgs8 (regulator of G-protein signaling 8)
- Rhoal1 (ras homolog family member A like 1)
- Stmn1 (stathmin 1)
- Syngr4 (synaptogyrin 4)
- Wee1 (WEE1 G2 checkpoint kinase)

microRNA: rno-miR-376c-5p
